# glycoprotein catabolic process

Organism: Xenopus laevis
Source: Gene Ontology annotations
Aspect: biological process
Evidence codes: IEA electronic annotation

The chemical reactions and pathways resulting in the breakdown of a glycoprotein, a protein that contains covalently bound glycose (i.e. monosaccharide) residues; the glycose occurs most commonly as oligosaccharide or fairly small polysaccharide but occasionally as monosaccharide.

Genes annotated directly (2):
- ngly1.S (N-glycanase 1 S homeolog): acts upstream of or within, IEA
- ngly1.L (N-glycanase 1 L homeolog): acts upstream of or within, IEA

Further genes annotated to more specific terms (3):
glb1l.L gns.L gns.S

Identifier: GO:0006516
Synonyms: glycoprotein breakdown; glycoprotein catabolism; glycoprotein degradation
Parent terms: is a glycoprotein metabolic process; is a protein catabolic process; is a carbohydrate derivative catabolic process
Child terms with annotated genes: proteoglycan catabolic process (3)
